# Familial cavitary optic disc anomaly

Organism: Homo sapiens
Source: Orphanet rare diseases and associated genes

A rare genetic eye disease characterized by congenital profound excavation of the optic nerve head with diminished visual field, in the absence of elevated intraocular pressure. Many patients lack a well-formed retinal artery and have multiple radial cilioretinal arteries instead. The condition is mostly bilateral, may worsen progressively, and is often complicated by serous macular detachment with profound visual loss.

Associated genes (1):
- MMP19 (matrix metallopeptidase 19): disease-causing germline mutation(s), PMID:25581579

Identifier: ORPHA:464760
Parent terms: is a Congenital optic disc excavation; is a Congenital optic disc excavation of genetic origin
